Organism: Rattus norvegicus
Source: Rat Genome Database Pathway Ontology annotations
Evidence codes: ISO sequence orthology

Genes annotated directly: ISO from SMPDB (59):
Tnnt2, Kcne1, Fxyd2, Atp2a2, Kcnk1, Atp1b1, Kcnip2, Kcnj4, Hcn4, Tnnt1, Atp1b4, Kcnq1, Prkaca, Tnni2, Scn5a, Cacna1c, Sntb1, Chrm2, Kcnj3, Itpr1, Tnnc2, Mylk, Plcb1, Prkar1a, Kcnd3,
Kcne2, Cacnb1, Slc8a1, Kcnj8, Ryr2, Tpm2, Tnnt3, Cacna1g, Calm1, Atp1b3, Tnni3, Abcc9, Pln, Kcnj5, Agtr1a, Snta1, Tpm1, Dlg1, Atp1a3, Adrb1, Cacna1h, Tnnc1, Kcna5, Atp1a4, Atp1a1,
Abcc8, Kcnh2, Cacna2d2, Tnni1, Kcnj2, Atp1a2, Sntb2, Atp1b2, Kcnj11

Pathway: amiodarone pharmacodynamics pathway
The pathway of amiodarone-target interaction and of the biochemical or physiological responses to drug. Amiodarone has beta blocker-like and calcium channel blocker-like actions. Genetic variations can cause differences in the response of the organism to the drug.
Identifier: PW:0001658
Parent terms: is a amiodarone drug pathway
